GO term: selenocysteine incorporation
Species: Gallus gallus
Database: Gene Ontology annotations
Description: The incorporation of selenocysteine into a peptide; uses a special tRNA that recognizes the UGA codon as selenocysteine, rather than as a termination codon. Selenocysteine is synthesized from serine before its incorporation; it is not a posttranslational modification of peptidyl-cysteine.
Identifier: GO:0001514
Parent terms: is a translational readthrough
Aspect: biological process
Evidence codes: IBA biological aspect of ancestor; IEA electronic annotation

Genes annotated directly (6):
- EEFSEC (eukaryotic elongation factor, selenocysteine-tRNA specific): involved in, IBA; IEA
- SARS1 (seryl-tRNA synthetase 1): involved in, IEA
- SECISBP2 (SECIS binding protein 2): involved in, IBA; IEA
- SECISBP2L (SECIS binding protein 2 like): involved in, IEA
- SEPSECS (Sep (O-phosphoserine) tRNA:Sec (selenocysteine) tRNA synthase): involved in, IBA; IEA
- TRNAU1AP (tRNA selenocysteine 1 associated protein 1): involved in, IBA

Complexes and other annotated entities (2):
- lncRNA (ENSGALG00010007069.1): involved in, IEA
- non-coding RNA: involved in, IEA
